Organism: Homo sapiens
Source: DSigDB
Evidence: PubChem bioassay activity

Targets (1):
- NR3C1 (nuclear receptor subfamily 3 group C member 1): Potency 40.2889 uM

Compound: temazepam
